Relations of Homo sapiens RINT1 in MSigDB transcription factor motif sets, through Pathway Commons

RINT1 has its expression controlled by AR; HNF4A; LEF1; NF1; NKX2-1; NR1H3.